Organism: Sus scrofa
Source: Gene Ontology annotations
Aspect: biological process
Evidence codes: IEA electronic annotation

Genes annotated directly: involved in, IEA (5):
- TNF (tumor necrosis factor)
- TLR3 (toll like receptor 3)
- CCR2 (C-C motif chemokine receptor 2)
- NFKBIZ (NFKB inhibitor zeta)
- IL6 (interleukin 6)

Further genes annotated to more specific terms (4):
HMOX1, F2R, HIF1A, TLR4

GO term: inflammatory response to wounding
The immediate defensive reaction by vertebrate tissue to injury caused by chemical or physical agents.
Identifier: GO:0090594
Parent terms: is a inflammatory response; is a response to wounding
Child terms with annotated genes: wound healing involved in inflammatory response (4)
